delayed estrus
Mus musculus, Mouse Genome Informatics, Mammalian Phenotype annotations of single-gene genotypes

increase in the time between the estrus phases of the estrous cycle in females

Identifier: MP:0031419
Synonyms: delayed estrous; delayed estrous phase; delayed estrus phase; delayed oestrous; delayed oestrous phase
Parent terms: is a abnormal estrus

Genes whose perturbation gives this phenotype (2):
- Cdk4 (cyclin dependent kinase 4): Cdk4<tm1Bbd>/Cdk4<tm1Bbd> PMID:10319860
- Lepr (leptin receptor): Lepr<tm5Mgmj>/Lepr<tm5Mgmj> PMID:24024119
